microRNA set: Synthesis of PIPs in the nucleus
Species: Homo sapiens
Database: miEAA, miRPathDB Reactome mature

microRNAs (4):
- hsa-miR-6894-5p
- hsa-miR-6729-3p
- hsa-miR-7154-3p
- hsa-miR-101-5p
